HCC-56
Homo sapiens, Enrichr library DepMap CRISPR GeneDependency CellLines 2023

Set type: genes whose CRISPR knockout reduces the fitness of a cancer cell line
Resource: https://depmap.org/

Genes (459):
AQP12B, BRI3, GATD1, UQCR10, SERINC4, PMM2, BAP1, NDUFA2, LIN54, BOD1L1, TCF7L2, ZBTB7A, TMEM242, VPS4A, ASH2L, MIOS, MTHFD1, SLC38A2, LCN8, WAC, RBM15, NDUFS7, TADA1, NARS2, SAMD4B,
BET1, BARD1, COA7, FAM50A, TRIT1, G3BP1, CCL4, CENPO, NDUFAF3, SOWAHC, ENO1, PPARGC1B, C3orf38, CSH2, MBD3, KLF16, CENPU, ZNF468, CWF19L1, SMAD4, MRPS6, CAND1, TSEN34, COA5, MRPL2,
TMX2, PIGL, LRRC37A2, GCN1, METTL17, SDHA, NSUN4, SLIRP, KRTAP5-3, KAT6A, SREBF1, SETDB1, SLC2A1, RREB1, PFDN4, GUCA2A, MRPL12, CYC1, ZMYM2, MAP3K2, KLF5, MRPL11, WBP1L, KBTBD2, SOX10,
SLC39A10, OR2C3, PNISR, RAPGEFL1, SDHAF2, EIF2AK4, FBXO7, DACH1, JAZF1, INTS15, RTTN, GPATCH1, MIPEP, MIF4GD, MRPL22, RPRD2, NUP37, PTCD1, CCND2, STARD7, PDCD6, MED10, MOB2, NDUFB11, TADA3,
NAMPT, PRCC, FOXRED1, NDUFA10, GADD45GIP1, MRPL20, FARS2, ELOVL4, APRT, SATB2, WNT10B, ZNF593, UBR5, MRPL58, SH3BP5L, INTS10, COX15, GRHL2, PSTPIP1, INTS14, SLC25A10, DNAJB6, MTRF1L, MUC20, PSMG1,
MPZL2, VEZT, PI4KB, NASP, MINDY2, SDHB, ADAT3, ACACA, TUBB4B, ILK, EIF3K, LST1, COX10, ARHGDIA, SLC25A26, LIAS, RBFA, HSBP1, MED19, CLDN19, UQCRB, CDH24, MANF, DUXA, UBR2,
MRPS17, MRPS25, VPS52, MRPL48, NDUFAF4, EZH2, FAAP20, DDX28, DDA1, DLST, EARS2, SKIC2, TUBD1, MRPS27, NDUFB8, PSME3, TSC22D2, H2BC26, CDC42SE1, CASP7, KIAA1143, PDZK1IP1, NDUFA5, PIGM, MRPS30,
THEM5, HCCS, ALG10B, UBE2Z, USF2, ZC3H4, OR7G3, IPO5, MRPS31, LENG1, ZFX, KDM6A, RING1, ISYNA1, MRPL17, BAZ1B, MRPS28, NDUFC1, MRPL51, MRM2, NDUFA1, BLM, TAF6L, AMFR, UQCRQ,
COQ2, METTL5, SACK1D, WDR48, SLC9D1, KCTD10, LARS2, NDUFA9, AAAS, CENPP, FERMT1, GOLGA8R, TFAP4, GET4, MRE11, RAF1, TWNK, RABIF, ZFC3H1, HEXIM1, CFDP1, HNRNPA1, BTAF1, GTF3C6, ASH1L,
ATXN10, TTC7A, SHE, POLG, IRS2, NUTM2A, TROAP, BMF, GATC, SPECC1L, GATAD2A, PET117, LGALS9B, EED, DIAPH1, FASN, NDUFB5, MRPL46, RAB6A, GART, EXOC8, PSME1, MRPL15, BRPF1, VOPP1,
LEMD2, CXXC1, COA6, INTS13, HAPLN2, RANBP3, MRPL40, PRDX2, PLEKHN1, KRTAP9-6, MRPL24, KLHL11, EFR3A, PFAS, NCOA6, ZNF638, CKS2, UPF3A, NDUFA13, ACAD9, HIGD2A, GPBP1L1, SRRM2, CAD, TEFM,
NCKAP1, NDUFV2, NDUFB4, DARS2, UBA5, CD46, SMS, PARS2, NDUFS2, SCO1, HNRNPA0, OGFR, OTUD5, AARS2, MRPL50, KDM5C, ATP5PO, MRPS2, GOT2, LGALS9, NDUFS1, POGZ, UBE2H, CDX2, ATIC,
KEAP1, FPGS, RARS2, RGP1, COQ5, KPNA2, PSAT1, PTBP1, SCARF1, ELK1, PTTG1, AKIP1, MAPK7, DLD, PRORP, FHL2, ADSS2, LSM12, FASTKD5, ATP5ME, RBSN, SFTA2, NDUFA6, MRPL16, ELL3,
POLR1G, ZNF689, MRPS18B, EIF5B, BCS1L, RHBDF1, KRTAP4-5, ASCL2, MEAF6, MAP1LC3B, PDHA1, CTAGE9, DOLK, RPUSD4, COG4, COX5B, SUZ12, CHKA, KATNB1, NDUFS3, PLIN4, SLC25A19, MRM3, OR1E2, WARS2,
C18ORF21, RTRAF, MRPS7, SNRNP48, QRICH1, RAB10, POT1, MTERF3, ORC3, MRPL13, IL17C, NXT1, PIGH, MRPL42, CALML6, MRPS35, TAF1D, MRPL47, MRPL18, MBTPS2, FLII, HNF1A, CDCA3, COX4I1, HUS1,
KRTAP10-9, SOX9, HSD17B10, C1QBP, IGF1R, UMPS, ATP2B1, UAP1, MARCHF5, MRPL28, ASCC3, ZNF236, SMIM3, LTF, NSFL1C, RAB7A, SLC25A22, GRSF1, TRAPPC13, SQLE, LAMTOR4, WDR83OS, DHODH, CDK13, PTAR1,
CEP43, SSBP1, PHF8, COG7, KRAS, QRSL1, WAPL, VCPIP1, STRIP1, POLG2, MRPL23, TOX4, MRPL19, RICTOR, HAPSTR1, AHCYL1, PAXIP1, COX11, NDUFB2, PNKP, COX6C, PROCA1, EAF1, CTNNB1, STXBP3,
FURIN, MTA2, TRAF7, DPY30, RNF14, DHX30, COX6B1, MRPS18C, INKA1, CNOT9, PC, UQCR11, TAF13, NIPBL, MRPL14, UFM1, DOT1L, TIMMDC1, COX18, STX4, SCG5, NDUFA8, KMT2D, ZBTB39, NFYA,
POLR3D, GLIS2, PGPEP1, TMSB10, ARMC10, NDUFB6, MEN1, CRAMP1, RABAC1
